Organism: Drosophila melanogaster
Source: ChIP-Atlas target genes
Method: ChIP-seq peaks within 1 kb of the transcription start site, averaged over public experiments; at most 1,000 genes are listed

Genes ranked by mean peak score (1000):
ORY, Polr2H, CG11247, Rme-8, Taf7, EMC1, barc, Aef1, mRpS10, CG34316, Art3, Epg5, mi, RabX1, KLHL18, GCC185, Ssl1, Chro, alien, Try29F, CG18661, CG31683, CG18858, TppII, ND-MWFE,
l(2)gd1, Reps, Spt3, DCAF12, vir, Ice1, Sfmbt, CG5439, CG43925, mbc, Nup98-96, CG9467, CG8526, gb, CG5815, CG31612, CG31687, Unc50, CG8043, CG11755, Vps36, Liprin-beta, rdog, Cdc23, CtsB,
amrt, Tim10, Ppcdc, CG42497, CG42496, Mms19, Kat60, CG17698, CG32939, CG18542, yem, Ctl2, p24-2, Unc-115b, ERR, Atg18a, CG14100, ZnT49B, CG8778, garz, CG8841, r2d2, Herp, UbcE2M, Dhps,
pds5, Mppe, Smg5, Ance, Nmda1, AspRS, CG15118, CG15111, CG10139, GluProRS, AP-1sigma, Tcs5, CHMP2B, IKKbeta, CG5013, CG1965, CG1105, ttm50, CG2712, CG1582, CG15208, VhaPPA1-1, Vps33B, Fur1, CG10628,
Dus3, CG31145, MED7, Cap-H2, alpha-Man-Ib, Pdhb, klar, BORCS6, RapGAP1, PIG-F, Lon, how, ninaG, Sptz, Pex16, Pex14, Nhe3, CG3744, CG31381, CG11089, pes, gdl-ORF39, gdl, Z600, CG7841,
Gdap2, CG12096, Bap60, RNaseZ, CG12909, CG7632, CG11309, eIF3c, CCHa1-R, pre-mod(mdg4)-Y, pre-mod(mdg4)-X, pre-mod(mdg4)-W, pre-mod(mdg4)-V, pre-mod(mdg4)-U, pre-mod(mdg4)-E, pre-mod(mdg4)-C, pre-mod(mdg4)-AE, pre-mod(mdg4)-AD, pre-mod(mdg4)-AB, CG10555, pad, SF2, CG2004, CG1785, Pss,
Nubp2, Tmem18, DUBAI, hid, eca, qm, Srp19, CG5916, Mic26-27, CG14834, Bub1, Nin, brm, Arl1, SCCRO4, Pex23, ebi, AP-2alpha, Mtl, CG5611, PTPMT1, Hrd3, ben, par-6, CG8188,
RhoGAP71E, CG7656, ana3, CG8839, CG33230, CG13926, ABCB7, CG1907, SLC5A11, CG8419, E(z), Cnep1r2, spas, Miro, CG8578, ArgRS, Sin1, CG17385, Ten-m, l(2)k09848, CG7849, Sox14, CG5757, CG5098, Rnp4F,
Mcm3, mRpL11, HtrA2, glo, COX5A, jigr1, Atg13, Ric, Pex10, CG12099, Asph, l(3)04053, CG7369, mthl2, TM9SF3, ph-d, Ptpa, CG9662, CG15412, sud1, PIG-S, CG11168, elm, MED27, Pgant3,
CAP, Elp5, CG1275, Rab39, Pdp, CG8372, CG8360, CG8353, Best1, chn, CG7707, Afg3l2, Rs1, CG30373, Glyp, SLIRP2, Mkk4, CG17065, tweek, osi, oxt, CG13807, RpL35, Rab18, RanGAP,
Hs2st, Dpit47, Adf1, Sec23, MTA1-like, CG13631, NiPp1, CG6805, Taf8, Mvb12, Idh3g, CG4743, msl-1, CG10336, Incenp, Br140, Gyf, Tnpo-SR, Snapin, HemK2, U4-U6-60K, CG7564, CG9338, NUCB1, Zip99C,
CG34133, CG30349, CCT8, Cp190, CG4338, CG18549, CG9044, CG9663, SMC5, CRIF, Vps2, Exo84, Kmn2, CG2698, cmet, cana, yki, Gpat4, Vha68-1, mTor, Glo1, RpL26, CG3902, Klp31E, CG5355,
Ing5, CG7099, ms(3)K81, Rb97D, CG5500, Sms, INPP5E, dup, SRPK, asrij, YME1L, PpD3, CG12948, prod, Polr2J, CG15141, CG7639, M1BP, CG8202, ssp2, Nxf3, Meics, disp, ECSIT, CG9215,
CG8097, fmt, CG7376, wmd, levy, fl(2)d, CG13339, CG11857, Ino80, Aptx, CG6073, CG34130, mbl, fu, CG6659, rumi, Usp12-46, CG7029, Boot, Chd1, Bem46, tefu, Hsc70-4, CG32452, ArfGAP3,
rut, RtGEF, La, Su(H), CIAPIN1, Pdrg1, Pal1, Mef2, PIG-U, CG13097, Hph, ear, Hrb87F, CG6276, CG44040, B52, M6, Glg1, mRpL24, betaggt-I, NSD, BOD1, eIF2Bbeta, Ugalt, CG43658,
CNBP, CG9849, CROT, CG12877, Prp5, CG12608, cu, CG18577, NELF-B, CG12155, Mtch, Mkp, CG34140, PIG-C, Dpm2, CG12016, Hr96, EMC6, elav, retm, frj, bigmax, Hmu, mRpS23, CenG1A,
numb, trem, idc, Fibp, Deaf1, CG12093, Atg2, PPP1R15, lqfR, CG13850, SAK, Cdk12, net, Sac1, Psf1, CG32318, mRpL39, Prosbeta2, eRF1, Rbbp5, frc, Coq4, CG32176, Bulli, CG10147,
Coa8, CG14818, Oatp30B, tamo, Zfrp8, msps, gish, Sirt1, DnaJ-H, beta'COP, CG9302, Hibch, Atg4b, mrn, CG12301, CG34409, LeuRS-m, Dhc64C, Snap29, PNPase, Gprk2, CG5554, mxt, CG11927, SMC2,
Ercc1, P5CDh1, Cpsf160, Asx, drpr, CG4741, Alh, Adck1, CG9062, CG13220, sut1, slv, pyx, CG33229, flr, CG10222, Piezo, Acbp1, Sec61alpha, Daxx, mRpS26, CG13698, Fer2LCH, Fer1HCH, AnxB10,
tea, CG1513, CG3430, CG13775, CG10098, mAcon1, Hil, CG9945, CG43346, CG43345, PAN3, mei-S332, Vrp1, CG4496, CG4497, MagR, CG12379, sea, CG9705, mus302, eEF1alpha1, ERp60, Slik, Rpn8, Naus,
slim, Ttd14, CG3009, CG1635, CG2100, CG1236, CG4707, CG42361, CG42360, scpr-C, CG31523, CG17726, RhoBTB, Ide, XNP, CG5116, CG42488, Xe7, Atg17, Lap1, Agps, Papss, step, CG1416, melt,
bin3, JTBR, CG42676, Atpalpha, RhoGAP68F, ND-SGDH, CG9175, VhaM9.7-b, COX8, bys, RpS6, Gyg, Mettl2, Bgb, l(3)73Ah, CG32163, Zif, CG9727, RagC-D, scny, nrv1, sw, CG8892, CG8155, CG34126,
Arf6, CG5199, Sirt2, CG4360, Su(var)2-HP2, Sec61beta, CG44245, CG14450, CG11367, Rtnl1, capt, Tango14, DCTN1-p150, CG8833, l(3)07882, SF1, mthl15, me31B, Sec61gamma, CG12237, Plap, CG31922, Sqor, Coq7, CG1764,
CG1622, Msp300, l(3)80Fg, Hcs, HDAC3, CG45100, SmD1, Ptp69D, Gapdh2, CG4942, CG4911, Hydr1, CG18659, kay, Prtl99C, CG42592, Atg16, RagA-B, CG11970, U2af50, PIG-Q, Rnb, Drice, CG7728, CG6664,
sturkopf, Herc4, Hacl, Pis, Hap40, mRpL37, Rbp1, IleRS, Hem, Eogt, ATbp, Dyrk2, sm, GstE13, CG8507, CG12945, WRNexo, Nup43, fand, CG6191, CG45088, mu2, Cnb, ix, CG12384,
pix, Srp68, for, rux, MCTS1, CG42724, CG10286, CG7879, Tmep, Ugt316A1, Sfxn2, mip130, Rbcn-3B, Edem1, PGAP2, Clp, CG11790, CG1407, CG12129, CG12581, CG17834, CG33096, CG33095, XRCC1, RpL32,
CG7943, CG3309, rdx, mRpS17, Nop60B, Usp47, DnaJ-1, cv, PGAP1, HIPP1, CG3634, Nab2, BRWD3, Pino, Lpt, CG5339, sbb, Noa36, Hrb98DE, dlp, RecQ5, Prosalpha7, CG1671, vsg, SH3PX1,
CG6833, RPA1, Mkp3, Mcm2, su(Hw), Polr2I, Cyp6u1, Ufsp1, Rheb, CG2931, Ptpmeg2, ND-51, Hsc70-5, CG8531, CG13994, temp, Sec13, CG3071, ATPsynCF6, Srp14, Sf3b1, Nle, EloB, Drat, Sfxn1-3,
CG10949, Arpc2, schlank, Spt6, Shrm, px, Adss, scat, FucTB, Tpr2, alphaCOP, CG13919, stai, Rrp40, Eno, Uba2, Cds, CG6610, CG13295, ThrRS, Patsas, JYalpha, mxc, Larp7, CAH3,
Ttc19, Acn, pyd, clu, aos, CG8441, Kpc1, CG42542, Roc1a, CG8128, nop5, tst, CG10208, Tfb5, SelT, CG31917, Smurf, CG30105, Argk1, Stt3B, CG11839, spg, Apc, Fhos, Cul5,
Bicra, Mob2, CG7394, prd1, HisCl1, sqh, orb, Cdc16, Topors, CG15107, IntS4, Sec8, Cul3, Scgbeta, CG17202, Girdin, MnM, CG7115, CG9992, CG4239, CG5541, CG10274, wda, Pex11c, abs,
CG14641, RnrS, CG34231, CG5846, CG4658, Ube4B, RhoGAP19D, CG1812, ScpX, CG17597, CG11050, TBC1D23, Kpc2, hrg, larp, psidin, PIG-L, l(3)76BDm, asf1, CG9948, CG10077, x16, Gk1, CG13876, koko,
Wdr37, kud, Zcchc7, CG32161, Fdx2, CG15012, TAF1C-like, MESK2, Enoph, Lpin, mRpL43, CG30183, CG14767, gcl, RpS23, hfw, Mur2B, CG3740, velo, RpS5a, Chchd2, CG8034, mthl1, SNRPG, Reg-5,
tud, CG7747, Atg9, Swip-1, EMC5, aurA, CG3281, yata, ATPsyngamma, Pyroxd1, CG10747, tou, dsd, Tusp, Rip11, Nup35, PCB, PI31, l(2)37Cd, l(2)37Cb, MED19, CG7430, sac, Rpt3, CG11122,
CG10602, JMJD7, CG10738, Son, Kap-alpha3, CG9641, CG3165, rad50, mRpS29, Pitslre, CG4042, Art4, Nagk, Hmbs, CG2211, Syx8, Naprt, Cyt-b5, Ppt1, Ogg1, CstF64, CG31224, GstT4, CG12725, ash1,
Taf6, CG8405, Tl, Ndfip, Krn, CG7484, hoip, ema, wap, Usp2, HBS1, CG12025, ND-20, Ac13E, cold, Ipk2, spict, CG5776, Sec3, COX7B, CG10804, CG10802, chm, rdgB, Pcif1,
Cap-D2, Bub3, Tat, Shc, Pect, CG16972, mal, bmm, Tdrd3, CG11710, CG31021, CG2246, RpS20, CG17271, Yif1, CG6425, CG6962, CG31368, P58IPK, l(2)k10201, Non1, pelo, CG14903, car, Grip84,
Sf3b3, CG42553, CG12134, CG3061, bcn92, dgt5, CG8545, CG15098, CG15083, l(2)k01209, cnk, CG8195, Trp1, Socs36E, MED8, CG8929, Grip71, Faf2, CG3857, CG3587, pen-2, Ote, eIF1A, Vps39, Sik3,
Pfas, Wdr33, CG2182, SMC6, CG6204, tsu, Pgm2a, beta4GalNAcTB, Cpsf100, drn, CG7518, CG44194, CG17327, Ire1, Mrm2, gek, enok, Nf-YA, Srg3, Bet3, roh, eIF2Bdelta, Polr2B, CG30414, 140up,
MICAL-like, CG11267, norpA, Vps50, PIG-A, Atet, sds22, ClpP, CtsL4, Brf, cl, CG7382, CG1628, RhoGEF2, CG3638, rno, mri, Spn88Eb, Mau2, CG7044, Tbc1d22, RluA-1, Agpat2, CG8306, so

Factor: HP1c (Heterochromatin Protein 1c)
